adenylate cyclase activity
Xenopus laevis, Gene Ontology annotations

Catalysis of the reaction: ATP = 3',5'-cyclic AMP + diphosphate.

Identifier: GO:0004016
Synonyms: adenylyl cyclase activity
Parent terms: is a cyclase activity; is a phosphorus-oxygen lyase activity
Aspect: molecular function
Evidence codes: IEA electronic annotation; ISS sequence or structural similarity

Genes annotated directly (1):
- adcy9.L (adenylate cyclase 9 L homeolog): enables, IEA; ISS

Genes annotated directly: enables, IEA (9):
adcy5.S, adcy8.L, adcy4.L, adcy7.L, adcy8.S, adcy3.L, adcy6.S, adcy1.L, adcy6.L
